SG_ygdT iModulon
Escherichia coli K-12 MG1655, iModulonDB, dataset precise815

Category: Unknown
Method: independent component analysis of an RNA expression compendium
Expression variance explained: 0.04%

Member genes:
- ygdT (b4610): hypothetical protein
